Organism: Homo sapiens
Source: MSigDB 2026.2.Hs, GO biological process

Members (20):
AKAP5, AP3D1, ARHGAP44, CALY, CPLX1, EXOC4, GRIP1, GRIP2, GRIPAP1, HIP1, LRRC7, NETO1, NSG1, NSG2, RAB11A, RAB8A, SACM1L, SCRIB, STX3, VPS35

Set: GOBP_NEUROTRANSMITTER_RECEPTOR_TRANSPORT
neurotransmitter receptor transport
Exact source: GO:0099637
